# autosomal recessive nonsyndromic deafness 37

Organism: Rattus norvegicus
Source: Alliance of Genome Resources disease annotations
Evidence codes: IEA electronic annotation

An autosomal recessive nonsyndromic deafness that is characterized by prelingual onset and has material basis in mutation in the MYO6 gene on chromosome 6q14.

Associated genes (1):
- Myo6 (myosin VI): implicated via orthology, IEA based on MYO6 (Hsa), Myo6 (Mmu)

Identifier: DOID:0110495
Synonyms: autosomal recessive deafness 37; AUTOSOMAL RECESSIVE NONSYNDROMIC HEARING LOSS 37; DFNB37
Parent terms: is a autosomal recessive nonsyndromic deafness
